Organism: Homo sapiens
Source: Probes & Drugs

Targets (15):
- TUBA1B (tubulin alpha 1b): biochemical pActivity 5.1
- TUBB8 (tubulin beta 8 class VIII): biochemical pActivity 5.1
- TUBA1C (tubulin alpha 1c): biochemical pActivity 5.1
- TUBB (tubulin beta class I): biochemical pActivity 5.1
- TUBB3 (tubulin beta 3 class III): biochemical pActivity 5.1
- TUBB2A (tubulin beta 2A class IIa): biochemical pActivity 5.1
- TUBA3E (tubulin alpha 3e): biochemical pActivity 5.1
- TUBA4A (tubulin alpha 4a): biochemical pActivity 5.1
- TUBA1A (tubulin alpha 1a): biochemical pActivity 5.1
- TUBA3C (tubulin alpha 3c): biochemical pActivity 5.1
- TUBB2B (tubulin beta 2B class IIb): biochemical pActivity 5.1
- TUBB4A (tubulin beta 4A class IVa): biochemical pActivity 5.1
- TUBB4B (tubulin beta 4B class IVb): biochemical pActivity 5.1
- TUBB6 (tubulin beta 6 class V): biochemical pActivity 5.1
- TUBB1 (tubulin beta 1 class VI): biochemical pActivity 5.1

Compound: MX-58151
